Regulatory T(Treg) cell, Large Intestine, Colorectal Cancer
Homo sapiens, CellMarker 2.0

Cell Ontology: CL:0000815
Papers: Targeting T regulatory cells: Their role in colorectal carcinoma progression and current clinical trials. Pharmacological research 2022 (PMID 35358681)
Tissue: Large Intestine
Condition: Colorectal Cancer

Marker genes (10):
- IL2RA (interleukin 2 receptor subunit alpha): reported as CD25; review (PMID 35358681)
- GPA33 (glycoprotein A33): review (PMID 35358681)
- CTLA4 (cytotoxic T-lymphocyte associated protein 4): reported as CTLA-4; review (PMID 35358681)
- NT5E (5'-nucleotidase ecto): reported as CD73; review (PMID 35358681)
- ENTPD1 (ectonucleoside triphosphate diphosphohydrolase 1): reported as CD39; review (PMID 35358681)
- TNFRSF18 (TNF receptor superfamily member 18): reported as GITR; review (PMID 35358681)
- LAG-3: review (PMID 35358681)
- FOXP3 (forkhead box P3): review (PMID 35358681)
- NRP1 (neuropilin 1): review (PMID 35358681)
- CD4 (CD4 molecule): review (PMID 35358681)
